microRNA set: neutral amino acid transport (GO:0015804)
Species: Homo sapiens
Database: miEAA, GO Annotations indirect mature

microRNAs (626):
hsa-let-7b-5p, hsa-let-7e-5p, hsa-miR-101-3p, hsa-miR-106a-5p, hsa-miR-106b-5p, hsa-miR-1207-5p, hsa-miR-122-5p, hsa-miR-1224-3p, hsa-miR-1226-3p, hsa-miR-1226-5p, hsa-miR-1227-3p, hsa-miR-1227-5p, hsa-miR-1228-3p, hsa-miR-1234-3p, hsa-miR-1236-5p, hsa-miR-1237-5p, hsa-miR-1238-3p, hsa-miR-124-3p, hsa-miR-1245b-3p, hsa-miR-1247-3p, hsa-miR-1249-5p, hsa-miR-1253, hsa-miR-1255a, hsa-miR-1255b-5p, hsa-miR-125a-3p,
hsa-miR-125a-5p, hsa-miR-125b-2-3p, hsa-miR-125b-5p, hsa-miR-126-3p, hsa-miR-1260a, hsa-miR-1260b, hsa-miR-1264, hsa-miR-1267, hsa-miR-1269a, hsa-miR-1269b, hsa-miR-1273h-3p, hsa-miR-1273h-5p, hsa-miR-1277-5p, hsa-miR-128-3p, hsa-miR-1281, hsa-miR-1285-3p, hsa-miR-1288-3p, hsa-miR-1292-5p, hsa-miR-1293, hsa-miR-1295a, hsa-miR-1295b-3p, hsa-miR-1296-3p, hsa-miR-1304-3p, hsa-miR-1307-3p, hsa-miR-130a-3p,
hsa-miR-130b-3p, hsa-miR-132-3p, hsa-miR-132-5p, hsa-miR-1321, hsa-miR-1343-3p, hsa-miR-136-5p, hsa-miR-137-3p, hsa-miR-139-3p, hsa-miR-140-3p, hsa-miR-142-3p, hsa-miR-142-5p, hsa-miR-143-5p, hsa-miR-148a-3p, hsa-miR-148b-3p, hsa-miR-149-3p, hsa-miR-150-5p, hsa-miR-152-3p, hsa-miR-1539, hsa-miR-155-5p, hsa-miR-15a-3p, hsa-miR-15a-5p, hsa-miR-15b-5p, hsa-miR-16-5p, hsa-miR-17-5p, hsa-miR-181a-2-3p,
hsa-miR-181a-5p, hsa-miR-181b-5p, hsa-miR-181c-5p, hsa-miR-181d-5p, hsa-miR-1825, hsa-miR-184, hsa-miR-185-3p, hsa-miR-185-5p, hsa-miR-186-3p, hsa-miR-186-5p, hsa-miR-188-3p, hsa-miR-18a-3p, hsa-miR-1908-5p, hsa-miR-1909-3p, hsa-miR-193a-3p, hsa-miR-193b-3p, hsa-miR-193b-5p, hsa-miR-194-3p, hsa-miR-195-5p, hsa-miR-196b-5p, hsa-miR-1976, hsa-miR-199a-5p, hsa-miR-199b-5p, hsa-miR-19a-3p, hsa-miR-19b-3p,
hsa-miR-204-5p, hsa-miR-205-3p, hsa-miR-205-5p, hsa-miR-20a-5p, hsa-miR-20b-5p, hsa-miR-211-5p, hsa-miR-2113, hsa-miR-2116-3p, hsa-miR-212-3p, hsa-miR-214-3p, hsa-miR-214-5p, hsa-miR-215-3p, hsa-miR-216a-3p, hsa-miR-218-5p, hsa-miR-219b-5p, hsa-miR-22-3p, hsa-miR-223-3p, hsa-miR-2276-3p, hsa-miR-2355-3p, hsa-miR-23a-3p, hsa-miR-23a-5p, hsa-miR-23b-3p, hsa-miR-23b-5p, hsa-miR-24-1-5p, hsa-miR-24-2-5p,
hsa-miR-24-3p, hsa-miR-2681-3p, hsa-miR-26a-5p, hsa-miR-26b-5p, hsa-miR-27a-3p, hsa-miR-27b-3p, hsa-miR-28-5p, hsa-miR-296-3p, hsa-miR-296-5p, hsa-miR-29a-5p, hsa-miR-29b-2-5p, hsa-miR-301a-3p, hsa-miR-301b-3p, hsa-miR-302a-3p, hsa-miR-302b-3p, hsa-miR-302c-3p, hsa-miR-302d-3p, hsa-miR-302e, hsa-miR-3065-3p, hsa-miR-30a-3p, hsa-miR-30a-5p, hsa-miR-30b-3p, hsa-miR-30b-5p, hsa-miR-30c-1-3p, hsa-miR-30c-2-3p,
hsa-miR-30c-5p, hsa-miR-30d-5p, hsa-miR-30e-5p, hsa-miR-31-3p, hsa-miR-3122, hsa-miR-3124-3p, hsa-miR-3126-5p, hsa-miR-3130-3p, hsa-miR-3133, hsa-miR-3135a, hsa-miR-3135b, hsa-miR-3136-3p, hsa-miR-3139, hsa-miR-3145-3p, hsa-miR-3148, hsa-miR-3150b-3p, hsa-miR-3153, hsa-miR-3154, hsa-miR-3155a, hsa-miR-3155b, hsa-miR-3156-3p, hsa-miR-3159, hsa-miR-3161, hsa-miR-3170, hsa-miR-3173-3p,
hsa-miR-3176, hsa-miR-3179, hsa-miR-3180, hsa-miR-3180-3p, hsa-miR-3180-5p, hsa-miR-3182, hsa-miR-3187-3p, hsa-miR-3187-5p, hsa-miR-3189-3p, hsa-miR-3192-3p, hsa-miR-3192-5p, hsa-miR-3196, hsa-miR-3199, hsa-miR-3202, hsa-miR-320a-3p, hsa-miR-320b, hsa-miR-320c, hsa-miR-320d, hsa-miR-324-3p, hsa-miR-329-5p, hsa-miR-330-3p, hsa-miR-331-3p, hsa-miR-335-3p, hsa-miR-335-5p, hsa-miR-338-3p,
hsa-miR-33a-5p, hsa-miR-33b-5p, hsa-miR-340-5p, hsa-miR-34a-5p, hsa-miR-3611, hsa-miR-3612, hsa-miR-3619-5p, hsa-miR-3622b-5p, hsa-miR-363-5p, hsa-miR-3652, hsa-miR-365a-5p, hsa-miR-365b-5p, hsa-miR-3661, hsa-miR-3664-3p, hsa-miR-3664-5p, hsa-miR-3666, hsa-miR-367-5p, hsa-miR-3671, hsa-miR-3678-3p, hsa-miR-3679-3p, hsa-miR-3680-3p, hsa-miR-3681-3p, hsa-miR-3688-3p, hsa-miR-3689a-3p, hsa-miR-3689b-3p,
hsa-miR-3689c, hsa-miR-3689d, hsa-miR-369-3p, hsa-miR-372-3p, hsa-miR-373-3p, hsa-miR-374a-5p, hsa-miR-374b-5p, hsa-miR-375-3p, hsa-miR-377-3p, hsa-miR-378a-5p, hsa-miR-383-3p, hsa-miR-3909, hsa-miR-3911, hsa-miR-3912-5p, hsa-miR-3913-5p, hsa-miR-3920, hsa-miR-3922-3p, hsa-miR-3926, hsa-miR-3929, hsa-miR-3934-3p, hsa-miR-3934-5p, hsa-miR-3937, hsa-miR-3940-5p, hsa-miR-4251, hsa-miR-4252,
hsa-miR-4257, hsa-miR-4258, hsa-miR-4260, hsa-miR-4264, hsa-miR-4267, hsa-miR-4270, hsa-miR-4271, hsa-miR-4279, hsa-miR-4284, hsa-miR-4285, hsa-miR-4286, hsa-miR-4287, hsa-miR-4292, hsa-miR-4295, hsa-miR-4302, hsa-miR-4303, hsa-miR-4306, hsa-miR-4313, hsa-miR-4317, hsa-miR-4329, hsa-miR-433-3p, hsa-miR-4423-5p, hsa-miR-4428, hsa-miR-4429, hsa-miR-4430,
hsa-miR-4433a-5p, hsa-miR-4434, hsa-miR-4435, hsa-miR-4436a, hsa-miR-4436b-5p, hsa-miR-4438, hsa-miR-4441, hsa-miR-4443, hsa-miR-4446-5p, hsa-miR-4450, hsa-miR-4454, hsa-miR-4457, hsa-miR-4471, hsa-miR-4474-3p, hsa-miR-4475, hsa-miR-4476, hsa-miR-4478, hsa-miR-4481, hsa-miR-4483, hsa-miR-4485-5p, hsa-miR-4488, hsa-miR-449b-3p, hsa-miR-4507, hsa-miR-450a-1-3p, hsa-miR-450b-5p,
hsa-miR-4510, hsa-miR-4515, hsa-miR-4516, hsa-miR-4517, hsa-miR-4530, hsa-miR-4531, hsa-miR-454-3p, hsa-miR-455-3p, hsa-miR-455-5p, hsa-miR-4638-5p, hsa-miR-4639-5p, hsa-miR-4642, hsa-miR-4644, hsa-miR-4646-3p, hsa-miR-4650-5p, hsa-miR-4652-3p, hsa-miR-4663, hsa-miR-4668-5p, hsa-miR-4676-5p, hsa-miR-4682, hsa-miR-4685-3p, hsa-miR-4689, hsa-miR-4690-5p, hsa-miR-4691-3p, hsa-miR-4691-5p,
hsa-miR-4697-3p, hsa-miR-4697-5p, hsa-miR-4699-3p, hsa-miR-4700-3p, hsa-miR-4701-5p, hsa-miR-4704-3p, hsa-miR-4704-5p, hsa-miR-4706, hsa-miR-4711-5p, hsa-miR-4715-3p, hsa-miR-4716-3p, hsa-miR-4716-5p, hsa-miR-4717-5p, hsa-miR-4722-3p, hsa-miR-4722-5p, hsa-miR-4723-5p, hsa-miR-4725-3p, hsa-miR-4726-3p, hsa-miR-4728-5p, hsa-miR-4731-3p, hsa-miR-4733-3p, hsa-miR-4734, hsa-miR-4739, hsa-miR-4740-5p, hsa-miR-4742-3p,
hsa-miR-4743-3p, hsa-miR-4745-5p, hsa-miR-4747-5p, hsa-miR-4749-5p, hsa-miR-4755-3p, hsa-miR-4755-5p, hsa-miR-4756-5p, hsa-miR-4757-5p, hsa-miR-4762-3p, hsa-miR-4763-3p, hsa-miR-4765, hsa-miR-4772-3p, hsa-miR-4778-3p, hsa-miR-4779, hsa-miR-4781-5p, hsa-miR-4784, hsa-miR-4789-5p, hsa-miR-4796-3p, hsa-miR-4797-5p, hsa-miR-4801, hsa-miR-484, hsa-miR-485-5p, hsa-miR-491-5p, hsa-miR-492, hsa-miR-493-3p,
hsa-miR-498-5p, hsa-miR-5000-3p, hsa-miR-5006-3p, hsa-miR-5008-5p, hsa-miR-500b-3p, hsa-miR-504-3p, hsa-miR-506-5p, hsa-miR-507, hsa-miR-5091, hsa-miR-513a-5p, hsa-miR-513b-3p, hsa-miR-513b-5p, hsa-miR-5186, hsa-miR-5187-5p, hsa-miR-5189-5p, hsa-miR-5192, hsa-miR-5193, hsa-miR-5195-5p, hsa-miR-5196-5p, hsa-miR-5197-3p, hsa-miR-519d-3p, hsa-miR-520a-3p, hsa-miR-520b-3p, hsa-miR-520c-3p, hsa-miR-520d-3p,
hsa-miR-520e-3p, hsa-miR-520g-3p, hsa-miR-520h, hsa-miR-521, hsa-miR-526b-3p, hsa-miR-532-3p, hsa-miR-542-3p, hsa-miR-548ag, hsa-miR-548ai, hsa-miR-548at-5p, hsa-miR-548ba, hsa-miR-548c-3p, hsa-miR-548m, hsa-miR-548s, hsa-miR-551b-5p, hsa-miR-552-3p, hsa-miR-557, hsa-miR-5583-3p, hsa-miR-5584-5p, hsa-miR-5590-3p, hsa-miR-562, hsa-miR-564, hsa-miR-5692b, hsa-miR-5692c, hsa-miR-5693,
hsa-miR-5697, hsa-miR-5698, hsa-miR-570-3p, hsa-miR-570-5p, hsa-miR-5700, hsa-miR-5703, hsa-miR-5704, hsa-miR-574-5p, hsa-miR-575, hsa-miR-578, hsa-miR-586, hsa-miR-588, hsa-miR-589-3p, hsa-miR-590-3p, hsa-miR-598-3p, hsa-miR-599, hsa-miR-604, hsa-miR-607, hsa-miR-6074, hsa-miR-6085, hsa-miR-612, hsa-miR-6124, hsa-miR-6127, hsa-miR-6129, hsa-miR-6130,
hsa-miR-6133, hsa-miR-6165, hsa-miR-619-5p, hsa-miR-623, hsa-miR-625-5p, hsa-miR-626, hsa-miR-627-3p, hsa-miR-631, hsa-miR-635, hsa-miR-640, hsa-miR-647, hsa-miR-6499-3p, hsa-miR-650, hsa-miR-6501-5p, hsa-miR-6504-3p, hsa-miR-6506-5p, hsa-miR-6509-3p, hsa-miR-6512-3p, hsa-miR-6513-5p, hsa-miR-6514-3p, hsa-miR-6515-5p, hsa-miR-6516-5p, hsa-miR-658, hsa-miR-660-3p, hsa-miR-663a,
hsa-miR-665, hsa-miR-670-3p, hsa-miR-671-5p, hsa-miR-6720-5p, hsa-miR-6721-5p, hsa-miR-6722-3p, hsa-miR-6724-5p, hsa-miR-6727-3p, hsa-miR-6728-5p, hsa-miR-6729-3p, hsa-miR-6731-5p, hsa-miR-6733-5p, hsa-miR-6734-5p, hsa-miR-6739-5p, hsa-miR-6741-3p, hsa-miR-6742-3p, hsa-miR-6744-3p, hsa-miR-6745, hsa-miR-6746-3p, hsa-miR-6747-3p, hsa-miR-6748-5p, hsa-miR-6749-3p, hsa-miR-6754-5p, hsa-miR-6755-5p, hsa-miR-6756-5p,
hsa-miR-6757-5p, hsa-miR-6758-5p, hsa-miR-6760-5p, hsa-miR-6761-5p, hsa-miR-6762-3p, hsa-miR-6766-5p, hsa-miR-6767-3p, hsa-miR-6770-5p, hsa-miR-6773-3p, hsa-miR-6773-5p, hsa-miR-6774-5p, hsa-miR-6777-5p, hsa-miR-6778-3p, hsa-miR-6779-5p, hsa-miR-6780a-3p, hsa-miR-6780a-5p, hsa-miR-6780b-5p, hsa-miR-6781-5p, hsa-miR-6783-3p, hsa-miR-6783-5p, hsa-miR-6785-5p, hsa-miR-6786-3p, hsa-miR-6787-5p, hsa-miR-6788-5p, hsa-miR-6790-3p,
hsa-miR-6791-3p, hsa-miR-6791-5p, hsa-miR-6792-3p, hsa-miR-6793-3p, hsa-miR-6794-5p, hsa-miR-6797-5p, hsa-miR-6799-5p, hsa-miR-6804-5p, hsa-miR-6807-5p, hsa-miR-6811-3p, hsa-miR-6813-5p, hsa-miR-6814-5p, hsa-miR-6816-5p, hsa-miR-6820-5p, hsa-miR-6821-3p, hsa-miR-6821-5p, hsa-miR-6823-5p, hsa-miR-6825-5p, hsa-miR-6828-5p, hsa-miR-6829-3p, hsa-miR-6829-5p, hsa-miR-6832-3p, hsa-miR-6834-5p, hsa-miR-6836-3p, hsa-miR-6839-3p,
hsa-miR-6845-3p, hsa-miR-6846-3p, hsa-miR-6847-3p, hsa-miR-6849-3p, hsa-miR-6851-5p, hsa-miR-6852-3p, hsa-miR-6852-5p, hsa-miR-6853-5p, hsa-miR-6854-5p, hsa-miR-6855-5p, hsa-miR-6856-3p, hsa-miR-6856-5p, hsa-miR-6857-3p, hsa-miR-6857-5p, hsa-miR-6858-5p, hsa-miR-6860, hsa-miR-6868-3p, hsa-miR-6870-5p, hsa-miR-6873-5p, hsa-miR-6875-3p, hsa-miR-6875-5p, hsa-miR-6876-5p, hsa-miR-6877-5p, hsa-miR-6878-3p, hsa-miR-6880-5p,
hsa-miR-6881-3p, hsa-miR-6882-3p, hsa-miR-6883-5p, hsa-miR-6884-5p, hsa-miR-6888-3p, hsa-miR-6889-5p, hsa-miR-6890-3p, hsa-miR-6890-5p, hsa-miR-6891-5p, hsa-miR-7-5p, hsa-miR-708-5p, hsa-miR-7106-5p, hsa-miR-7107-5p, hsa-miR-7110-3p, hsa-miR-7111-3p, hsa-miR-7111-5p, hsa-miR-7151-3p, hsa-miR-7151-5p, hsa-miR-7155-3p, hsa-miR-7160-3p, hsa-miR-7160-5p, hsa-miR-744-3p, hsa-miR-7515, hsa-miR-761, hsa-miR-764,
hsa-miR-765, hsa-miR-769-5p, hsa-miR-7847-3p, hsa-miR-7851-3p, hsa-miR-7854-3p, hsa-miR-7977, hsa-miR-8052, hsa-miR-8057, hsa-miR-8059, hsa-miR-8064, hsa-miR-8076, hsa-miR-8081, hsa-miR-8085, hsa-miR-8485, hsa-miR-873-5p, hsa-miR-877-3p, hsa-miR-887-5p, hsa-miR-889-3p, hsa-miR-891a-3p, hsa-miR-892c-5p, hsa-miR-9-3p, hsa-miR-92b-5p, hsa-miR-93-5p, hsa-miR-939-3p, hsa-miR-9500,
hsa-miR-98-5p
